PRIMARY CILIARY DYSKINESIA
Homo sapiens, Enrichr library Jensen DISEASES Curated 2025

Set type: genes associated with a disease
Resource: http://diseases.jensenlab.org/

Genes (46):
BRWD1, CCDC39, CCDC40, CCNO, CENPF, CFAP298, CFAP300, CFAP74, DAW1, DNAAF1, DNAAF2, DNAAF3, DNAAF4, DNAAF5, DNAH1, DNAH11, DNAH5, DNAH7, DNAH8, DNAH9, DNAI1, DNAI2, DNAJB13, DNAL1, DRC1,
DRC2, DRC4, FOXJ1, GAS2L2, HYDIN, LRRC56, MCIDAS, NEK10, NME5, NME8, OFD1, RPGR, RSPH1, RSPH3, RSPH4A, RSPH9, SPAG1, STK36, TP73, TTC12, ZMYND10
